microRNA set: mir-204
Species: Gallus gallus
Database: miEAA, miRBase Family precursor

microRNAs (3):
gga-mir-204-1, gga-mir-204-2, gga-mir-211
